Organism: Homo sapiens
Source: Enrichr library GeDiPNet 2023
Set type: genes associated with a disease
Resource: http://gedipnet.bicnirrh.res.in/

Genes (36):
ADAMTS2, ALPL, ANTXR2, AP2S1, ATP7A, ATP7B, BAAT, CLCN5, CTNS, CYP27B1, CYP2R1, DMP1, EHHADH, ENPP1, EPHX1, FARSB, FGF23, HLA-DQA1, HLA-DQB1, HNF4A, HSD3B7, MEPE, MMP13, OCRL, PHEX,
PHGDH, PSAT1, PTH, PTH1R, RNU4ATAC, SLC2A2, SLC34A1, SLC34A3, SLC4A1, TJP2, VDR

Gene set: Rickets
